# PF-06250112

Organism: Homo sapiens
Source: Probes & Drugs

Targets (5):
- BMX (BMX non-receptor tyrosine kinase): biochemical pActivity 9.05
- BTK (Bruton tyrosine kinase): biochemical pActivity 8.7; cellular pActivity 7.37
- EGFR (epidermal growth factor receptor): biochemical pActivity 4.78
- NR4A3 (nuclear receptor subfamily 4 group A member 3): biochemical pActivity 8.92
- SRC (SRC proto-oncogene, non-receptor tyrosine kinase): biochemical pActivity 5.79
